TWIK-related acid-sensitive potassium channel 1 (TASK1)
Therapeutic Target Database, clinical trial target

Gene: KCNK3
Synonyms: Two pore potassium channel KT3.1; Two pore K(+) channel KT3.1; TWIK-related acid-sensitive K(+) channel 1; Acid-sensitive potassium channel protein TASK-1
Function: pH-dependent, voltage-insensitive, background potassium channel protein. Rectification direction results from potassium ion concentration on either side of the membrane. Acts as an outward rectifier when external potassium concentration is low. When external potassium concentration is high, current is inward.

Drugs by highest clinical status
Phase 2: BAY-2253651 (inhibitor); BAY 2253651
